Organism: Homo sapiens
Source: Harmonizome dataset MotifMap Predicted Transcription Factor Targets
Set type: transcription factor
Association: target gene-transcription factor associations predicted using known transcription factor binding site motifs
Measurement: association by computational motif search

Genes (9):
FBXL17, MYO9A, MIR196A1, PCDH9, SCEL, CD36, SUPT6H, RRAGC, RIMKLB

Set: Six-3
